Organism: Xenopus laevis
Source: Gene Ontology annotations
Aspect: biological process
Evidence codes: ISS sequence or structural similarity

Genes annotated directly (2):
- nudt21.L (nudix hydrolase 21 L homeolog): acts upstream of or within, ISS
- cpsf6.S (cleavage and polyadenylation specific factor 6 S homeolog): acts upstream of or within, ISS

GO term: co-transcriptional mRNA 3'-end processing, cleavage and polyadenylation pathway
Any process involved in transcription termination-coupled 3' processing of RNA polymerase II mRNA transcripts by the 3' end cleavage and addition of a poly(A) tail.
Identifier: GO:0180010
Synonyms: cotranscriptional 3' processing of RNA polymerase II mRNA transcripts
Parent terms: is a mRNA 3'-end processing; is a co-transcriptional RNA 3'-end processing, cleavage and polyadenylation pathway
